# regulation of cellular pH

Organism: Homo sapiens
Source: miEAA, miRPathDB GO Biological process mature

microRNAs (12):
hsa-miR-130b-3p hsa-miR-429 hsa-miR-454-3p hsa-miR-494-3p hsa-miR-301a-3p hsa-miR-585-3p hsa-miR-130a-3p hsa-miR-184 hsa-miR-4295 hsa-miR-451a hsa-miR-301b-3p hsa-miR-3666
